Organism: Saccharomyces cerevisiae S288C
Source: Alliance of Genome Resources disease annotations
Evidence codes: IEA electronic annotation

Associated genes (2):
- IRA1 (GTPase-activating protein IRA1): implicated via orthology, IEA based on NF1 (Hsa)
- IRA2 (Ras GTPase activating protein IRA2): implicated via orthology, IEA based on NF1 (Hsa)

Disease: Watson syndrome
A RASopathy characterized by pulmonic stenosis, cafe-au-lait macules, decreased intellectual ability, and short stature that has material basis in heterozygous mutation in the NF1 gene on chromosome 17q11.2.
Identifier: DOID:0070483
Synonyms: cafe-au-lait macules with pulmonary stenosis; cafe-au-lait spots with pulmonic stenosis; WTSN
Parent terms: is a autosomal dominant disease; is a RASopathy; is a pulmonary valve stenosis; is a Cafe-au-Lait Spots; is a Dwarfism
